Organism: Drosophila melanogaster
Source: Alliance of Genome Resources curated wild-type expression

Genes expressed here (1):
- unpg (unplugged): (embryonic stage 13, immunohistochemistry) PMID:8582298; (embryonic stage 13, RNA in situ) PMID:8582298

Structure: cerebral tracheal branch
Anteriorly oriented, embryonic/larval trachea that arises from a bifurcation of the cerebropharyngeal branch and targets (tracheates) the brain.
Identifier: FBbt:00000395
Synonyms: CB; cerebropharyngeal (posterior) branch; dorsal cervical posterior branch
Parent terms: is a larval tracheal branch of Tr1; is a primary tracheal branch
